Organism: Homo sapiens
Source: ChEA3 tissue library, colon
Content: genes co-expressed with the factor in samples of this tissue

Co-expressed genes (300):
ULBP3 TMEM81 ZBTB11 MEX3C SPATA31H1 RANBP6 KLHL15 PRX PCDHAC1 NKIRAS1 INTS2 HSPA4 MSH4 TAF4B DBR1 ZNF92 PSD2 MATCAP2 PIP5K1A CFAP53 IFNWP2 ZSCAN21 SUPV3L1 TEX10 CFAP161
TMEM38A GUCY2D RP11-849F2.7 CCSAP RRN3 ARL13B TWF1P1 PALS2 NKRF ATP6V1E2 CDK5R1 PLD6 ERCC6L ZSCAN12P1 ABCE1 FBXO33 POLG2 GPR75 RP11-342M1.6 ZNF670 ZNF878 DIS3 KRTDAP MINAR1 DNAJA1
ZNF77 DNA2 SOCS7 WDR75 ZNF286A RBBP5 GTF2B TIGD3 ZNF184 RPSAP52 RSL1D1 RPSAP61 KATNA1 RTN4R CCNT1 CFAP43 IFITM10 WDR47 ZNF597 HIPK4 SMU1 RPS7 ZBTB46 RPL6 ALOXE3
YWHAG ZNF143 HNRNPCP1 SLC38A2 RLF TNFRSF10D BTG3 PPP4R2 SMG8 SMARCA5 CCDC138 CTD-3138B18.4 DYNC1LI1 SIRT1 RP11-723O4.6 CDKL4 RPL26 RP11-728K20.1 PPAT CFAP45 RP11-113K21.3 FAM53A EIF2S1 UBQLN1 YWHAQP7
RP11-174O3.1 DLX2 YWHAQ PCDHA8 HBS1L FANCM MPP3 TRIM37 ZKSCAN4 NIPA1 METAP2 GPR156 PITHD1 SLC7A5P1 RP11-1035H13.3 HSPD1P10 CCT4 ULBP1 CBX8 DNAH10 SLC22A16 XPO1 FNDC7 TEKT3 ATP6V1E1P1
CBARP GNPDA2 AL022067.1 UNC5A LRRC8E SKA2 AASDH ABCA11P RACGAP1 SLC6A13 RFPL3S SPACDR RBM27 PCGF6 ATP6V1H AMD1 SYCP2L DCT NEMP1 NUTM2F ALLC ASB10 HOMER1 CAMSAP1 AC093616.4
CDC25A RHOT1P3 SNX16 B3GNT4 CCDC62 SLC6A3 TMEM64 CCDC121 FANCB CCNB1IP1P1 ATP6V1C1 DBIL5P LRRC39 DBF4 POLR2B H2AZ2 ADAM5 RP11-287D1.3 MASTL RP11-723O4.3 RP11-125O5.2 CDCA2 CHRNA10 VHLL SLC39A6
SPATA22 GARIN5B RNF148 AC016831.6 PPIL4 EZH2 RPL37A SREK1IP1 UCP3 AC107982.4 CNTF ETF1 ZNF263 RPL32P29 RPL4 EPOP PCDHA1 NUTM2E DHX9 CTD-2008P7.6 DIPK2A ESF1 TTC41P HAT1 ANKRD31
ADNP2 ZNF485 CTNNAL1 RP11-959F10.6 NPM1 FOXD4L1 WDCP KYAT1 CD55 KANSL2 NUP210L ARPP19 IFNA12P SPMAP1 IL27RA SLC25A20P1 ILF2 CRYBA1 TRIT1 TEX29 NOCT RAE1 ANLN TMX2P1 NUP58
SENP3-EIF4A1 KIF14 CTB-164L20.1 YRDC NOC3L CCNC RP11-102M11.1 CSTF3 GNAT1 RPS27P29 PMS2P6 FABP12 VRK1 ZNF410 MED6 CPNE9 CATSPERD RP11-2C24.5 ATP6V1A GS1-124K5.2 DLGAP5 YME1L1 RPL22L1 SPINK8 PSMB7
GATC RP11-355O1.7 TSNAX-DISC1 DPY19L1P2 C20orf173 NUP153 PPP2CA DNAJC8 AC090286.2 FUT5 USP32P3 DUSP14 IL17B DDX3X RPS18 IL31 RP11-178C3.1 ANKRD26P1 LATS2 APPBP2 UBFD1 EVPLL SSB BFSP1 TRMT61B
UBE2SP2 NOXRED1 TTC27 RSL24D1 CCT2 SLC22A10 BAZ1A AC004985.12 DDX21 ZFP1 SLC18B1 GPR3 YBX1 NCAPG2 EIF4BP7 NCS1 RINT1 SLCO1B7 IFNA2 RP11-697E2.6 AC024937.2 TGIF2-RAB5IF ZNF146 ZNF204P VBP1

Transcription factor: HSF2 (heat shock transcription factor 2)
